Set: CG10462
Species: Drosophila melanogaster
Database: FlyEnrichr library GO Biological Process 2018
Set type: genes annotated to a Gene Ontology biological process

Genes (142):
aly aop apt Bap55 BEAF-32 bigmax Blimp-1 Boh1 brk brm Bro Camta CG11456 CG14710 CG16903 CG3065 CG32006 CG32121 CG4360 CG4374 CG6220 CG6683 CG6689 CG7745 CG7987
CG8924 CG9609 CG9727 CG9932 CoRest crc crp csw Ctr9 dgrn Doc1 Doc2 Doc3 Dref drk drm dsf dsx dve dysf E(spl)mbeta-HLH E(spl)mdelta-HLH E2f1 E2f2 ebd1
Eip74EF Eip75B Ets21C eve ewg exd eya eyg foxo grau Gyc76C HDAC1 HHEX Hr96 Hsp83 hyx kay koko Kr l(2)gd1 lab lbe lilli lola Lpin
lz mamo Marcal1 MBD-like Med Mes2 Met mid mip40 MTF-1 Mgtor nej Nelf-A NELF-B Nelf-E net nht oc org-1 ouib ova pb pnr pnt polybromo
Pph13 Rcd1 rl rn ro row scrib slou slp1 Snr1 sob sog SoxN Spt3 Spt5 srl Sry-delta stc sty Su(H) sug Taf9 Tfb1 Tfb4 TfIIA-S-2
Trf trh trk Trl trr trx tsg tsh tsl tth ttk tup twi ush Vsx1 Vsx2 vvl
